Gene set: Uterus Female 20-29
Species: Homo sapiens
Database: Enrichr library GTEx Tissues V8 2023
Set type: genes expressed above or below average in a tissue or tissue sample
Resource: https://gtexportal.org/home/

Up-regulated or higher (100):
DCHS1, MMP26, CHRDL2, PTK7, KCNE4, PRLR, GATA2, OSR2, DPP6, MATN2, TAB3, RAMP1, PGR, SYTL4, GUCY1A2, REV3L, SLC24A3, HOXD10, SCGB1D4, SSC5D, EDNRA, HOXD4, ISLR, SPON2, KCNG1,
TMEM123, CAPN6, SNCAIP, ALDH1A2, PAEP, SOX4, ATP2B4, XKR5, EPHB4, MOXD1, JAZF1, ISOC1, ZNF516, MYADM, TMEM200B, IL17RD, TBC1D1, CUX1, HUNK, WT1, GAS1, MEIS3, RAP2C, ZDHHC14, FRMD7,
ALX3, CDKL1, HOXD3, TSHZ3, TCEAL4, TIPE3, MASP1, SCGB2A1, LEFTY2, ADAMTS19, RSPO1, SERTM1, PBX1, PTGER3, RERG, TMEM200A, RSPO3, GPR161, HOXD11, HOXA11, ESR1, SULF2, TCF23, KLHL13, MAMDC2,
SLC37A3, GJC1, GNA14, MRGPRF, BNC2, LINGO2, RAB23, TRPC4, KCNMA1, IGFBP5, SLC7A3, EMX2, AXIN2, FBXL22, POMGNT2, TBL1X, TMEM158, MITF, HOXD9, ENPP1, STK26, AKAP13, GLB1L2, RAD51B, HOXA10
